Organism: Xenopus tropicalis
Source: Alliance of Genome Resources disease annotations
Evidence codes: IEA electronic annotation

Associated genes (1):
- elmod3 (ELMO/CED-12 domain containing 3): implicated via orthology, IEA based on ELMOD3 (Hsa)

Disease: autosomal dominant nonsyndromic deafness 81
An autosomal dominant nonsyndromic deafness that has material basis in heterozygous mutation in the ELMOD3 gene on chromosome 2p11.
Identifier: DOID:0070608
Synonyms: autosomal dominant deafness 81; DFNA81; HEARING LOSS, AUTOSOMAL DOMINANT 81
Parent terms: is a autosomal dominant nonsyndromic deafness
